microRNA set: Zdhhc8
Species: Mus musculus
Database: miEAA, miRTarBase mature

microRNAs (2):
- mmu-miR-1843b-5p
- mmu-miR-301b-3p
